Organism: Bos taurus
Source: Gene Ontology annotations
Aspect: biological process
Evidence codes: IEA electronic annotation

Genes annotated directly (1):
- WRAP53 (WD repeat containing antisense to TP53): involved in, IEA

GO term: telomerase RNA localization to Cajal body
A process in which telomerase RNA (TERC) is transported to, or maintained in, a Cajal body.
Identifier: GO:0090671
Parent terms: is a RNA localization to Cajal body; is a telomerase RNA localization
